Disease: Cytosolic phospholipase-A2 alpha deficiency associated bleeding disorder
Species: Homo sapiens
Database: Orphanet rare diseases and associated genes
Description: A rare genetic hematologic and intestinal disease characterized by childhood onset of bleeding tendency with epistaxis, gum bleeding, gastrointestinal bleeding, hematuria, and menorrhagia due to impaired platelet aggregation and secretion, as well as recurrent gastrointestinal ulcers. Mildly reduced levels of coagulation factor XI have been reported in addition.
Identifier: ORPHA:477787
Parent terms: is a Rare intestinal disease; is a Rare hemorrhagic disorder due to a qualitative platelet defect; is a Genetic intestinal disease

Associated genes (1):
- PLA2G4A (phospholipase A2 group IVA): disease-causing germline mutation(s), PMID:25102815 PMID:18451993
